Organism: Canis lupus familiaris
Source: Gene Ontology annotations
Aspect: biological process
Evidence codes: IBA biological aspect of ancestor; IEA electronic annotation; ISS sequence or structural similarity

Genes annotated directly (1):
- PPP1CA (protein phosphatase 1 catalytic subunit alpha): involved in, ISS

Genes annotated directly: involved in, IEA (18):
- AFF1
- BTBD18 (BTB domain containing 18)
- CCNK (cyclin K)
- CCNT1 (cyclin T1)
- CDC73 (cell division cycle 73)
- CDK9 (cyclin dependent kinase 9)
- CTNNB1 (catenin beta 1)
- ELL
- ELL3
- GTF2F1 (general transcription factor IIF subunit 1)
- LDB1 (LIM domain binding 1)
- LEO1 (LEO1 homolog, Paf1/RNA polymerase II complex component)
- PPP1R10 (protein phosphatase 1 regulatory subunit 10)
- PWWP2A (PWWP domain containing 2A)
- PWWP2B (PWWP domain containing 2B)
- SUPT5H (SPT5 homolog, DSIF elongation factor subunit)
- WDR82 (WD repeat domain 82)
- ZMYND8 (zinc finger MYND-type containing 8)

Genes annotated directly: involved in, IBA; IEA (4):
CDK12 CDK13 ELL2 LOC102152097

GO term: positive regulation of transcription elongation by RNA polymerase II
Any process that activates or increases the frequency, rate or extent of transcription elongation, the extension of an RNA molecule after transcription initiation and promoter clearance by the addition of ribonucleotides, catalyzed by RNA polymerase II.
Identifier: GO:0032968
Synonyms: positive regulation of RNA elongation from RNA polymerase II promoter; positive regulation of transcription elongation from RNA polymerase II promoter
Parent terms: is a positive regulation of DNA-templated transcription, elongation; is a regulation of transcription elongation by RNA polymerase II; is a positive regulation of transcription by RNA polymerase II
Regulates: positively regulates transcription elongation by RNA polymerase II
